reproductive structure development (GO:0048608)
Danio rerio, FishEnrichr library GO Biological Process GeneRIF Predicted zscore

Set type: genes predicted for the term from their co-expression with genes already linked to it

Genes (104):
- adgra2 (adhesion G protein-coupled receptor A2)
- ahr2 (aryl hydrocarbon receptor 2)
- akt2 (AKT serine/threonine kinase 2)
- amotl2a (angiomotin like 2a)
- boc (BOC cell adhesion associated, oncogene regulated)
- cav1 (caveolin 1)
- cavin1b (caveolae associated protein 1b)
- cdh2 (cadherin 2, type 1, N-cadherin (neuronal))
- cdh5 (cadherin 5)
- cdon (cell adhesion associated, oncogene regulated)
- cemip2 (cell migration inducing hyaluronidase 2)
- col12a1a (collagen, type XII, alpha 1a)
- col12a1b (collagen, type XII, alpha 1b)
- col18a1a (collagen type XVIII alpha 1 chain a)
- col1a1b (collagen, type I, alpha 1b)
- col2a1b (collagen, type II, alpha 1b)
- col4a5 (collagen type IV alpha 5 chain)
- col4a6 (collagen, type IV, alpha 6)
- creb3l2 (cAMP responsive element binding protein 3 like 2)
- dtnba (dystrobrevin, beta a)
- dusp6 (dual specificity phosphatase 6)
- dysf (dysferlin, limb girdle muscular dystrophy 2B (autosomal recessive))
- eng (endoglin)
- enpp2 (ectonucleotide pyrophosphatase/phosphodiesterase 2)
- ephb4a (eph receptor B4a)
- ephb4b (eph receptor B4b)
- erbb2 (erb-b2 receptor tyrosine kinase 2)
- fbn3 (fibrillin 3)
- fermt2 (FERM domain containing kindlin 2)
- fgfr2 (fibroblast growth factor receptor 2)
- fgfrl1a (fibroblast growth factor receptor like 1a)
- flna (filamin A, alpha (actin binding protein 280))
- fn1a (fibronectin 1a)
- foxc1b (forkhead box C1b)
- frem1b (Fras1 related extracellular matrix 1b)
- frem3 (Fras1 related extracellular matrix 3)
- gas6 (growth arrest specific 6)
- gli2a (GLI family zinc finger 2a)
- grhl1 (grainyhead like transcription factor 1)
- heg1 (heart development protein with EGF like domains 1)
- hmcn2 (hemicentin 2)
- hsp90aa1.1 (heat shock protein 90 alpha family class A member 1, tandem duplicate 1)
- hspg2 (heparan sulfate proteoglycan 2)
- igf2bp1 (insulin like growth factor 2 mRNA binding protein 1)
- il6st (interleukin 6 cytokine family signal transduce)
- inppl1a (inositol polyphosphate phosphatase like 1a)
- ism1 (isthmin 1)
- itga8 (integrin subunit alpha 8)
- itgb1a (integrin subunit beta 1a)
- jag1b (jagged canonical Notch ligand 1b)
- jam3b (junctional adhesion molecule 3b)
- kank3 (KN motif and ankyrin repeat domains 3)
- kdr (kinase insert domain receptor (a type III receptor tyrosine kinase))
- kdrl (kinase insert domain receptor like)
- krt8 (keratin 8)
- lamb1a (laminin subunit beta 1a)
- ldb3a (LIM domain binding 3a)
- lpp (LIM domain containing preferred translocation partner in lipoma)
- lrp5 (low density lipoprotein receptor-related protein 5)
- mcamb (melanoma cell adhesion molecule b)
- mef2ca (myocyte enhancer factor 2ca)
- meis1b (Meis homeobox 1 b)
- mical2a (microtubule associated monooxygenase, calponin and LIM domain containing 2a)
- mmp14a (matrix metallopeptidase 14a (membrane-inserted))
- mmp14b (matrix metallopeptidase 14b (membrane-inserted))
- mmp15b (matrix metallopeptidase 15b)
- myh10 (myosin, heavy chain 10, non-muscle)
- myh11a (myosin, heavy chain 11a, smooth muscle)
- myh9a (myosin, heavy chain 9a, non-muscle)
- myo18aa (myosin XVIIIAa)
- myo18ab (myosin XVIIIA b)
- myo1cb (myosin Ic, paralog b)
- net1 (neuroepithelial cell transforming 1)
- notch1b (notch receptor 1b)
- notch3 (notch receptor 3)
- pdgfra (platelet-derived growth factor receptor, alpha polypeptide)
- pdgfrb (platelet-derived growth factor receptor, beta polypeptide)
- piezo1 (piezo type mechanosensitive ion channel component 1 (Er blood group))
- plod1a (procollagen-lysine, 2-oxoglutarate 5-dioxygenase 1a)
- plxnb2a.1 (plexin b2a, tandem duplicate 1)
- ppp2r3a (protein phosphatase 2, regulatory subunit B'', alpha)
- prdm5 (PR domain containing 5)
- quob (quattro b)
- rock2a (rho-associated, coiled-coil containing protein kinase 2a)
- scube3 (signal peptide, CUB domain, EGF-like 3)
- sfrp2 (secreted frizzled-related protein 2)
- slit3 (slit homolog 3 (Drosophila))
- smyhc1 (slow myosin heavy chain 1)
- sox9a (SRY-box transcription factor 9a)
- sptan1 (spectrin alpha, non-erythrocytic 1)
- stat3 (signal transducer and activator of transcription 3 (acute-phase response factor))
- tbx20 (T-box transcription factor 20)
- tgfb2 (transforming growth factor, beta 2)
- tgfb3 (transforming growth factor, beta 3)
- tie1 (tyrosine kinase with immunoglobulin-like and EGF-like domains 1)
- tp53bp2a (tumor protein p53 binding protein, 2a)
- tpm4a (tropomyosin 4a)
- trpv4 (transient receptor potential cation channel, subfamily V, member 4)
- unc45b (unc-45 myosin chaperone B)
- vclb (vinculin b)
- vgll4b (vestigial-like family member 4b)
- wnt5b (wingless-type MMTV integration site family, member 5b)
- yap1 (Yes1 associated transcriptional regulator)
- zeb1b (zinc finger E-box binding homeobox 1b)
